Organism: Drosophila melanogaster
Source: FlyBase phenotype annotations (phenotypic class, or the anatomical structure affected)

Genes whose perturbation gives this phenotype (3):
- Diedel (diedel): Diedel<Δ1> PMID:35522719
- PXo (P[[i]]-sensitive XPR1 orthologue): PXo<PL00048> (increased number, somatic clone) PMID:37138087
- Sox100B (Sox100B): Sox100B<del1> (decreased number, somatic clone) PMID:32460025

Further genes annotated to more specific terms (7):
Sara, Atg9, mir-bft, ecd, rumi, Atg101, GATAe

Phenotype: adult midgut enterocyte
Specialized epithelial cell of the adult midgut. A large, polyploid, cuboidal or low-columnar epithelial cell with its nucleus in the middle and a mass of microvilli (brush border) on its apical surface. On its basal side, extensive infoldings of the plasma membrane form a labyrinth which fills the lower half of the cell. It is attached to adjacent enterocytes by smooth septate junctions.
Identifier: FBbt:00047182
Synonyms: adult midgut EC
Parent terms: is a adult enterocyte; is a midgut enterocyte; is a adult midgut epithelial cell
Child terms with annotated genes: enterocyte of posterior adult midgut epithelium (7)
